# SEC11C

Organism: Homo sapiens
Source: miEAA, miRTarBase mature

microRNAs (2):
- hsa-miR-1-3p
- hsa-miR-30a-5p
